# THRAP3 (thyroid hormone receptor associated protein 3)

Organism: Homo sapiens
Source: ChIP-Atlas target genes
Method: ChIP-seq peaks within 1 kb of the transcription start site, averaged over public experiments; at most 1,000 genes are listed

Genes ranked by mean peak score (1000):
PRR14, H3C2, ZNF200, H1-2, SMARCD2, H4C3, FABP6, WWOX, CASC3, NUP214, BRD7, ZCCHC24, TMEM259, TRUB2, COQ4, NDUFA2, IK, PRAME, PRRG2, POLR2J3, NOSIP, STAT6, PSMD4, DDAH2, WDR74,
GAGE2C, GAGE2B, GAGE2A, H4C11, TOP3B, PPIL2, TTI2, UBE3B, NDUFS3, KBTBD4, SF3A3, RPL41, H2BC5, H1-4, SSBP1, CRKL, P2RX6, ECE1, BTN2A2, ISY1-RAB43, ISY1, BMS1, ZNF408, ARHGAP1, PLEKHO2,
H3C13, H2BC18, H4C15, H4C14, PIH1D2, NKAPD1, MEMO1, KRABD2, SPACA6, LZTR1, TRAPPC9, SFSWAP, MRPL53, INO80C, AXDND1, SNRPE, DNAJB12, PAXBP1, DHDDS, AIFM1, ANGPTL4, SUPT7L, SLC4A1AP, NUP155, SPATC1L,
RARS1, MED15, HSP90AB1, DMAP1, NDUFS7, UBE2L3, MRPL54, APBA3, TBX1, NOP16, HIGD2A, TRIP4, GSTA4, POLDIP3, NME1-NME2, NME1, ATXN7L2, ZMPSTE24, PHF19, RAB5B, PPFIA4, LMAN2, AURKAIP1, NRSN2, HNRNPH1,
CLPTM1, WDR83OS, WDR83, NDUFA12, TNPO3, MRPL27, EME1, ANP32E, CSTF2T, ZBTB45, RAB32, H3C15, H3C14, TMEM248, ITGB3BP, EFCAB7, PPP6R1, TPR, ODR4, GBA1, ERAP1, BAG6, ARFGEF2, WDR48, SCN11A,
DGCR8, PAFAH2, HMGN4, CHEK1, TJP3, SETX, KLHL20, SELENOH, GP1BB, STX16, CHFR, CCZ1B, SRFBP1, H4C12, ADGRG1, EXOSC6, SIRT4, PSMB6, GPR137, AJUBA, YARS2, ZNF391, RBSN, ZC3H10, TMCO1,
TMCC2, LUC7L2, FMC1-LUC7L2, H2BC8, H2AC8, EPS8L1, CFAP418, GOLGA3, GDF11, HUS1, H4C5, SPRING1, RNFT2, RRP1B, HSF2BP, LEMD2, CTF1, NR1H3, MSH4, ACP2, H2BC21, H2AC21, H2AC20, USP17L5, USP17L30,
USP17L29, USP17L28, USP17L27, USP17L26, USP17L25, USP17L24, CCDC59, RBBP5, DTX4, VANGL1, MRPL40, HIRA, DYNLT2B, S100A13, CSDE1, CHTOP, ZSCAN25, NUF2, CATSPERG, TMEM242, STAM2, MED23, KCNH2, CDKL3, INTS7,
DTL, SMG7, ZNF165, SUPV3L1, SNRNP200, NOL8, CENPP, SDF2L1, MRPL1, MAPT, TAP2, SPRY3, PPIL1, TRIM44, GTF2H4, EBF1, PLK5, CYB561D1, PTMA, UBE2I, VTA1, PAK1IP1, NMBR, MTIF2, C6orf52,
SCAMP3, WASHC2C, SMG8, RBM48, PEX1, NES, H4C4, UTP3, UPF2, TPRKB, RPL37, CCN1, EIF5A2, ZYG11B, USP30, PPM1J, ZCWPW1, SPATA2, SEC22B, RPS19, MEPCE, HLCS, ZNF684, ZKSCAN4, NASP,
ARSA, PRPF3, METTL1, EEF1AKMT3, SMG1, TMEM98, SLC35A2, MRPS22, RGL2, GTF2H2C_2, SARNP, ORMDL2, H4C2, YJU2, VHL, NMNAT1, NBEAL2, LZIC, ESPNL, OBSL1, INHA, HSPBP1, SNRPD2, QPCTL, WDR24,
THAP7, DYRK1B, MST1, GTF2H2C, FAM234A, DDX41, GTF2H2, TSPOAP1, SYT7, SNRPC, H1-3, GPSM2, C1orf74, TCAF2, SKAP2, GIPR, CEP85L, ANXA2, CLTCL1, THOC5, LTN1, STOML2, NMI, MTRES1, TFPT,
SP8, SMN2, SMN1, RSRP1, PRPF31, PPP2R5B, KRR1, H2BC11, H2AC11, GNAZ, BBLN, ADGRL1, ZNF74, TBC1D30, GNS, TOMM6, STK40, GABPB2, DCAF10, ZNF710, FDXACB1, CFAP68, RPL38, NSUN4, ZNF566,
SLX1B, SLX1A, BOLA2B, BOLA2-SMG1P6, BOLA2, ATAD3A, SF3B6, NEU1, FAM228B, RCN3, GPN2, RPS3A, GALNT11, PSRC1, PPRC1, LOC389831, GRWD1, GPR3, ZNF764, GINS3, CYRIB, MRPS33, MRPS15, ALKBH3, MAPK1,
CDK5RAP1, ZMYM3, POLG, ALDH9A1, ADPRHL1, GABPA, ATP5PF, KANSL3, AKR1C2, TAF1C, CCDC187, TSSC4, ISG15, ZNF3, MCRS1, MAGOH, TNFSF9, SLC25A16, MUL1, LGI4, TSLIG1, TIMM17A, RBBP4, MRPL45, ATP5MC2,
ZNF274, E2F6, OVCA2, ZC3HC1, MRPL39, UBL5, SKIC2, NELFE, TEFM, FTL, ZNF846, TRIM56, SETDB1, JOSD2, NDUFB7, ZBED8L, TBC1D15, SS18L2, SEC22C, RBM28, NDUFAF1, VWA7, MAN2C1, TTC1, HDGFL2,
ZBTB43, DUS3L, CCAR2, ZSCAN22, PSMC5, PDE4C, MTERF1, HEATR1, FTSJ3, MRPL42, MED18, HARS2, HARS1, FIS1, BRAP, ACAD10, VARS2, PRMT6, EIF1AD, DMPK, BANF1, GAPVD1, EXOSC3, DDX39B, CYP4F11,
ABHD16A, ZNF280A, RTEL1, ITSN1, CRYZL1, BNIP1, ZNF687, NSA2, GFM2, REXO5, GALK2, ERI2, COPS2, SP5, AARSD1, SNAPC5, CWC25, ABCA3, ZNF609, RPS14, PPP1R11, DUS2, DDX28, PCGF3, KLHL12,
TBL3, SEC24C, AARS2, SLC2A12, SIRT5, MUC1, MCOLN1, RNF224, MDGA1, COX5A, CCDC174, RTL10, GNB1L, DNAJC25-GNG10, DNAJC25, ADARB1, SLC25A1, RIMBP3B, MRPS31, GTF2B, CMIP, TCFL5, METTL6, KRT18, EAF1,
TOMM40, CIMIP5, C19orf53, STOM, CCDC97, SPOCD1, H2BC4, H2AC6, ZNF529, DUSP10, DMAC2, ARPC3, MTF1, H4C8, CCDC43, PAF1, HK1, COX6C, CCNI, TRIM5, CLDN7, DDX18, CDIPT, SMAP2, SH3BP5,
NDUFS4, MRPS23, INO80B, ERAL1, RPL5, MRPL20, MDN1, RPS8, RNPEP, FOXS1, CC2D1B, SDAD1, REXO4, PPIH, OARD1, NFYA, DUS1L, CNOT1, TAMM41, IDS, CCDC124, TRMT2A, RANBP1, IRF6, H2BC12,
H2AC12, ATP6V0E2, ZNF484, MAP1LC3C, RAPGEF2, ZNHIT6, SYNCRIP, IPO9, IFT56, SLC25A12, NADK, ISOC2, ZKSCAN3, C2CD2, ZNF561, SLC27A4, PARD6A, FMC1, ACD, RRN3, PNPO, EIF3F, TRNAU1AP, PPP5C, ETS2,
ZNF497, DLGAP4, TTC39A, FYRD1, RBM8A, PSPC1, NDUFS5, MRPS18B, CZIB, SLC35A4, MRPL16, GORAB, ZNG1E, ZNG1C, APBB3, NME7, ETV4, BLZF1, ALDOC, TSFM, CARM1, WDR35, NFKBIL1, HIRIP3, ATP6V1G2,
ASB6, SYF2, RPL11, POLR2K, COL6A1, KIAA2013, THOC3, DYNC2I2, STMP1, SLC30A6, GTPBP3, MNMIP1, RIC8A, GFM1, BRCA1, BET1L, KMO, DBF4B, CCT2, C1QL4, KMT2D, C16orf46, ATP5MC1, ATAD3C, NUP205,
MIER2, IFNAR1, BCL2L2-PABPN1, BCL2L2, TWNK, TAP1, RSPH3, PSMB9, MRPL43, RPF1, LCTL, HDDC2, GRPEL2, EIF2D, INTS2, EDC3, APOL2, ZNF574, SBNO1, TPK1, SLC25A6, ABCF1, ZNF180, ZCCHC7, PABPN1,
DVL2, B3GNT8, AKR1A1, TMEM87A, LENG8, H1-5, GANC, HACL1, BTD, POLB, MTR, RRS1, KDM3A, ZNF442, TMEM38A, STX4, SMIM7, PRR3, OR4F4, MRPL48, GNL1, ETFB, TUT1, THADA, TAL1,
SART1, IPO7, CACTIN, STXBP3, SEC14L1, SEC11A, PLK3, NXT2, POLR3B, POLR2C, PNISR, SLX9, ZNF221, TAF6, MMADHC, INTS5, FBXL13, CNPY4, ARMC10, AQR, ZNF446, RBM34, SLC35B1, IFRD1, BCLAF1,
UFC1, SRSF7, NUDT1, MRM2, LRFN4, GBX1, AP3S2, PCBP2, GDAP1, CBLL1, BAIAP2, ANKRD13C, DYNLT4, PRTN3, BTBD19, VPS13D, SERINC4, RELT, MIS18A, INTS3, HYPK, TFCP2, RPN2, PFKM, MROH8,
LRIG2, GAL3ST4, COL1A1, C1orf216, NME2, HMGCL, ZNF808, PNPLA6, CHD4, BRF2, SCRN3, PPP5D1P, NGDN, KLHL18, KIF9, TSLIG3B, EFTUD2, CIRSR, CCZ1, DNAAF19, CALM3, ZSCAN30, VPS26B, NCAPD3, MYL6,
DYRK3, CARD19, SLC39A3, MSTO1, FERMT3, ERFL, DNAJC28, APH1A, SZT2, MTMR9, MED8, CYP51A1, YKT6, TSNAX, CLIC1, UBLCP1, STARD10, MTOR, CCNB1, CALCOCO1, SNRNP25, RIMBP3C, POLR3K, CEP120, C22orf39,
SUPT16H, DTX2, AHCYL1, ACYP2, TMEM222, PPT2, PDAP1, NR1H2, MSL2, MIA3, H2AC19, H2AC18, FAM220A, DHPS, BUD31, NUP62, NUP107, IL4I1, CDK19, ATF5, TLK2, TIPRL, TAF10, SYS1, SLC8A2,
RRM2B, MZF1, MRPS18C, MED24, HELQ, NUFIP2, MBTPS2, IZUMO1, BCL2L13, ZNF358, RIOK1, KDM7A, IVNS1ABP, FCHSD2, EIF1, COX5B, CBFB, CAGE1, ZNF2, SUPT5H, RPL28, RLF, NKX3-2, KGD4, MKNK1,
H3C10, FBL, EIF2AK4, ZNF670, ZNF14, UTP6, VMA12, SND1, SLC26A6, PRMT3, POLDIP2, NFYC, NCDN, MARCHF2, KIAA0319L, ELP3, BRAF, WNT11, VPS13B, TIMM17B, SLC35E2A, SCGB1C1, RAD54B, PQBP1, PLXNA2,
HAUS4, EIF2B3, ARHGAP39, TSC1, SCNM1, RRP15, PA2G4, LYSMD1, GFI1B, COX16, ARL5A, WDR70, UQCC1, SDHAF1, PRDX1, ISG20, CD247, ABCA2, ZSCAN21, VPS4A, SCAND1, OGG1, NUDCD3, NIP7, MTBP,
MRPL13, LPCAT4, CYB5R4, COG8, CHCHD3, ZNF583, USF1, TTC31, SRRT, POU2F3, POTEF, PAXX, LEO1, DSTYK, CCDC142, WDR36, TOR4A, TEDC2, RPS26, RNF43, PTPN4, NOTCH2NLC, MECR, IPO13, GET1,
EIF4G2, EIF2AK3, CTDSPL2, ANKRD17, SLC37A3, RPS10-NUDT3, RPS10, RBL1, PUS10, PRRC2A, PEX13, OCIAD1, EEF2K, DCLRE1B, AP4B1, TRIM45, STX2, RNFT1, KMT2E, POFUT4, C8orf76, UIMC1, TSPAN31, TOMM22, STRIP1,
SCN9A, RPL12, RCC1L, LRSAM1, ITFG2, HSPA9, ATF2, ALG10, AGA, USP17L18, USP17L11, TMEM101, MRI1, LOC100289561, EPHB3, DPM3, TSG101, TLE2, PGAP2, MFAP3, HSPG2, HOMER1, FAM114A2, CFAP36, ZNF776,
SNRPB, SEPSECS, PNMT, PIK3CA, LOC730098, EVI5, DRG2, CENPN, SNX3, SENP3, RBM22, FAM167B, DLK2, DEF8, ZNF691, WDR7, UFSP1, THUMPD3, TBX6, SNAP29, PI4KA, OSTM1, FOXP4, FKBP8, FAM133B,
DNAJC9, CADM2, AMMECR1L, SNX30, PNPLA4, NUDT13, MTMR12, MMUT, HAT1, CENPQ, BBS5, ACBD4, ABCC10, ZRANB2, UBE4A, TIMM23, SPTLC1, NBN, MCAT, FAM227B, EXOSC4, DTWD1, CRCP, AGPAT1, ZNF263,
ZKSCAN8, STX18, SPAG4, SLC39A11, SCN1A, RPS7, RPS20, MICU1, LARS2, KLHL7, INTS12, GSTCD, FAM168A, CHMP3, ACTR8, ZNF582, RAB29, PRKRIP1, NACA, KLHDC8B, HSPA6, GNAI3, FANCD2, CSKMT, C11orf98
